microRNA set: Mtch2
Species: Mus musculus
Database: miEAA, NPInter mature

microRNAs (2):
mmu-miR-182-5p mmu-miR-96-5p
